# fucose binding

Organism: Danio rerio
Source: Gene Ontology annotations
Aspect: molecular function
Evidence codes: IBA biological aspect of ancestor; IEA electronic annotation; ISS sequence or structural similarity

Binding to fucose, the pentose 6-deoxygalactose.

Genes annotated directly (5):
- fuom (fucose mutarotase): enables, ISS; IBA
- si:ch73-359m17.2 (si:ch73-359m17.2): enables, IEA
- si:ch1073-376c22.1 (si:ch1073-376c22.1): enables, IEA
- colec11 (collectin subfamily member 11): enables, ISS
- si:ch211-215k15.4 (si:ch211-215k15.4): enables, IEA

Identifier: GO:0042806
Parent terms: is a monosaccharide binding
